# trichinosis

Organism: Caenorhabditis elegans
Source: Alliance of Genome Resources disease annotations
Evidence codes: IEA electronic annotation

A parasitic helminthiasis infectious disease that involves parasitic infection of animals and humans by Trichinella spiralis, Trichinella nativa or Trichinella britovi. Intestinal invasion causes diarrhea, abdominal pain and vomiting. Larval migration into muscle tissues can cause periorbital and facial edema, conjunctivitis, fever, myalgias, splinter hemorrhages, rashes, and blood eosinophilia. Myocarditis, central nervous system involvement, and pneumonitis can also occur.

Associated genes (3):
- eat-4 (Major facilitator superfamily (MFS) profile domain-containing protein;putative vesicular glutamate transporter eat-4): marker via orthology, IEA based on Slc17a8 (Rno)
- vglu-3 (putative vesicular glutamate transporter vglu-3): marker via orthology, IEA based on Slc17a8 (Rno)
- vglu-2 (Major facilitator superfamily (MFS) profile domain-containing protein): marker via orthology, IEA based on Slc17a8 (Rno)

Identifier: DOID:9784
Synonyms: human trichinelloses; Human Trichinellosis; trichinella spiralis infection; Trichinelliases; Trichinelliasis; Trichinelloses
Parent terms: is a Enoplida Infections
